Gene list: Calcifying Epithelial Odontogenic Tumor
Species: Homo sapiens
Database: Enrichr library Rare Diseases GeneRIF ARCHS4 Predictions
Set type: genes associated with a disease
Resource: https://www.ncbi.nlm.nih.gov/gene/about-generif

Genes (200):
AC005758.1, AC007679.4, AC073135.8, ACER2, ACKR4, ADAM33, ADAMTS1, ADAMTS2, ADAMTS20, ADGRA2, ADM, AEN, AHRR, ALDH1L2, AP005901.1, ARMC9, ASS1P5, ATP8B1, AWAT1, B3GNT5, BDKRB2, C1orf198, CALD1, CALU, CCDC144A,
CD248, CDC27, CDC27P1, CDC42EP3P1, CDH11, CEMIP, CEP78, CFAP263, CICP19, CICP6, CKAP4, CKBP1, CLMP, CMKLR2, CNGA1, COL12A1, COL1A1, COL6A1, COL6A2, COL6A3, COPZ2, COX4I1P1, CPXM2, CREB3L1, CRIM1,
CTD-2012B7.1, CTD-2298J14.1, CTD-2353N24.1, CTD-2372A4.1, CTD-3233P19.8, CYP4F22, DDR2, DSEL, DUXAP1, EFEMP2, EHD2, ENPP7P14, EXT1, FAM114A1, FBLN1, FBLN5, FBN1, FBXO47, FGF2, FGF5, FKBP10, FKBP9, FRMD6, FSTL1, FZD7,
GABRA6, GAL3ST2, GAS6, GCNT2P1, GDPD3, GPR176, GPX8, GREM1, HEG1, HOXA11, IGFBP4, IGFBP5, IL1R1, LAMC1, LAYN, LGALS1, LGI1, LOX, LOXL1, LOXL2, LPAR1, MAN1A2P1, MARK2P8, MARVELD3, MFGE8,
MKX, MMP2, MRC2, MRGPRF, MRRF, MTCYBP21, MXRA5, MXRA8, MYLK, NANOGNB, NFATC4, NID2, NIM1K, NR5A2, OFD1P17, OPN5, OSR2, OVOL3, OXTR, PAMR1, PARVA, PCOLCE, PDGFRB, PIWIL2, PKMP4,
PODN, PPP1R8P1, PRRX2, PSG5, PTK7, PXDN, R3HDM2P2, RAI14, RBM17P2, RCN3, RECK, RP1-102G20.4, RP11-1148O4.1, RP11-141P6.1, RP11-166J22.1, RP11-206P5.2, RP11-298A10.1, RP11-345I18.4, RP11-346J10.2, RP11-351O1.4, RP11-420J11.1, RP11-478H16.1, RP11-479F13.1, RP11-487I5.4, RP11-570L14.1,
RP11-641C17.4, RP11-747H7.1, RP4-738P11.4, RPS15AP36, RPS20P4, RPS2P45, RPS4XP21, SDHDP6, SEPTIN11, SERPINH1, SGCD, SLC26A5, SLC9A7P1, SMPD4P1, SPHK2, SSX6P, STC2, SULF1, SYDE1, TDRD5, TFAMP1, THBS1, THY1, TIMP1, TIMP2,
TMCC3, TMEM119, TMPRSS7, TNN, TPM4, TRAM2, TUBB8P1, TVP23BP1, TWIST2, TWSG1, USP53, VASN, VAX1, VEGFC, VIT, VN1R7P, VTI1BP1, VWC2, WNT5B, YAP1, ZFYVE19, ZNF280C, ZNF562, ZNF969P, ZSCAN22
